muscle cell development
Rattus norvegicus, Gene Ontology annotations

The process whose specific outcome is the progression of a muscle cell over time, from its formation to the mature structure. Muscle cell development does not include the steps involved in committing an unspecified cell to the muscle cell fate.

Identifier: GO:0055001
Synonyms: muscle fiber development; muscle fibre development; myofiber development; myofibre development
Parent terms: is a cell development; part of muscle cell differentiation
Child terms with annotated genes: T-tubule organization (7); striated muscle cell development (171); vascular associated smooth muscle cell development (11)
Aspect: biological process
Evidence codes: IBA biological aspect of ancestor; IEA electronic annotation; ISO sequence orthology

Genes annotated directly (8):
- Chrnb1 (cholinergic receptor nicotinic beta 1 subunit): involved in, IEA; ISO
- Dmd (dystrophin): acts upstream of or within, ISO | involved in, IBA
- Flnc (filamin C): involved in, IEA; ISO
- Kdm1a (lysine demethylase 1A): involved in, ISO
- Mef2a (myocyte enhancer factor 2a): involved in, ISO
- Megf10 (multiple EGF-like domains 10): involved in, IEA; ISO
- Wfikkn1 (WAP, follistatin/kazal, immunoglobulin, kunitz and netrin domain containing 1): acts upstream of or within, ISO | involved in, IEA
- Wfikkn2 (WAP, follistatin/kazal, immunoglobulin, kunitz and netrin domain containing 2): acts upstream of or within, ISO | involved in, IEA

Genes annotated directly: involved in, IBA (7):
Actn3 Actn1 Scube3 Dag1 Actn4 Scube2 Scube1

Genes annotated directly: acts upstream of or within, ISO (22):
- Uchl1 (ubiquitin C-terminal hydrolase L1)
- Comp (cartilage oligomeric matrix protein)
- Col6a1 (collagen type VI alpha 1 chain)
- Afg3l2 (AFG3 like matrix AAA peptidase subunit 2)
- Mir208a (microRNA 208a)
- Cacna2d2 (calcium voltage-gated channel auxiliary subunit alpha2delta 2)
- Capzb (capping actin protein of muscle Z-line subunit beta)
- Mir208b (microRNA 208b)
- Pmp22 (peripheral myelin protein 22)
- Nfatc3 (nuclear factor of activated T-cells 3)
- Lox (lysyl oxidase)
- Ptcd2 (pentatricopeptide repeat domain 2)
- Dysf (dysferlin)
- Nfatc4 (nuclear factor of activated T-cells 4)
- Myl2 (myosin light chain 2)
- Myof (myoferlin)
- Mir499a (microRNA 499a)
- Slc8a1 (solute carrier family 8 member A1)
- Tmtc3 (transmembrane O-mannosyltransferase targeting cadherins 3)
- Sgcb (sarcoglycan, beta)
- Cacna1s (calcium voltage-gated channel subunit alpha1 S)
- Cacnb4 (calcium voltage-gated channel auxiliary subunit beta 4)

Further genes annotated to more specific terms (172):
Klhl40, Plec, Nebl, Alpk3, Smo, Sgcd, Map2k4, Nrap, Mir24-1, Camk2d, Hdac2, Actg1, Prkg1, Neurl2, Hnrnpu, Selenon, Cntnap2, Cav2, Myh11, Ttn, Sypl2, Mypn, Akap13, Tnnt1, Flii,
Wnt10b, Myocd, Mybph, Kel, Lmna, Cxadr, Nppa, Pdgfra, Nfatc2, Prickle1, Igf1, Tmod1, Meis1, Gpx1, Sorbs2, Mir24-2, Pitx2, Cntnap1, Maml1, Cfl2, Mir199a2, Synpo2l, Cav3, Ctcf, Adra1a,
Prox1, Spg11, Tmod4, Nkx2-5, Klhl41, Agtr2, Ccnb1, Wdr1, Mir23a, Tbx5, Adra1b, Homer1, Isl1, Dicer1, Pdgfrb, Mylk3, Nppb, Tmem182, Mir214, Capn3, Xk, Sdc1, Casq1, Mir195, Tbx3,
Actg1l1, Myo18b, Pdlim5, Itgb1, Fhl2, Prkar1a, Trim63, Actn2, Mybpc3, Zmpste24, Atp2a2, Myoz2, Large1, Stac3, Csrp3, Six4, Ank2, Vegfa, Dner, Mir23b, Cdk1, Lmod2, Myl9, Atg7, Myod1,
Ark2n, Gsk3b, Ednra, Hey2, Adprhl1, Bmp10, Tnnt2, Popdc2, Met, Krt19, Lrrc10, Adm, Myh6, Krt8, Bin3, Agt, Ryr1, Ldb3, Tmod2, Bin1, Efemp2, Ppp3ca, Ang2, Myom2, Fhod3,
Speg, P2rx2, Myh10, Lmod1, Tbx18, Tnnt3, Csrp2, Mybpc2, Mir21, Myog, Cflar, Bmpr1a, Pgm5, Alpk2, Myom1, Tcap, Hes1, Casq2, Tpm1, Myoz1, Gata4, Mtor, Actc1, Shox2, Mylk4,
RGD1565323, Nkx2-6, Ppp3cb, Eng, Lmod3, Srf, Notch1, Atg5, Xirp1, Csrp1, Ramp2, Ski, Rcan1, Acta1, Asb2, Myorg, Myom3, Mybpc1, Popdc1, Smyd3, Dcaf8, Naglu
